# nucleus-vacuole junction (GO:0071561)

Organism: Homo sapiens
Source: miEAA, GO Annotations indirect mature

microRNAs (6):
- hsa-miR-1226-3p
- hsa-miR-26b-5p
- hsa-miR-503-5p
- hsa-miR-330-3p
- hsa-miR-192-5p
- hsa-miR-26a-5p
